Transcription factor: Arnt2 (aryl hydrocarbon receptor nuclear translocator 2)
Organism: Mus musculus
Source: UniBind robust binding sites (part 4 of 6)
Method: ChIP-seq peaks with a well-placed motif match, within 1000 bases of a transcription start site; from most of the collection's experiments

Genes with a site, most supported first, continued:
Ppp2r2c, Wfs1, Crmp1, Msx1, Nsg1, Zbtb49, Lyar, Cpeb2, Gm43020, Gm42555, Lap3, Fam184b, 9630001P10Rik, Ncapg, 1600023N17Rik, Gm3519, Sepsecs, Zcchc4, Anapc4, Stim2, Pgm2, Tbc1d1, Gm43837, Klf3, ENSMUSG00000106205,
ENSMUSG00000097640, Fam114a1, Mir574, Klhl5, Wdr19, Ube2k, Pds5a, ENSMUSG00000106978, Uchl1, Uchl1os, Slc30a9, Atp8a1, Gm5108, Gabra4, Atp10d, Slain2, ENSMUSG00000052154, Fryl, Ociad2, Dcun1d4, Rasl11b, Scfd2, Clock, Gm7467, Cep135,
Hopx, ENSMUSG00000087541, Dck, Rchy1, Thap6, Naaa, Ccdc158, Bmp2k, Gm9484, Abraxas1, Gm43514, Cds1, Arhgap24, Slc10a6, Klhl8, Nudt9, Gm43545, Lrrc8c, Gm43592, Tmed5, Dr1, Pigg, Gm43081, Pcgf3, Fgfrl1,
Gm35315, Ankle2, ENSMUSG00000104970, Pole, Pxmp2, Fbrsl1, Gm42596, Pus1, Gm43119, Tfip11, Srrd, Hps4, 2900026A02Rik, Ficd, Alkbh2, Ung, Kctd10, Ube3b, Git2, Gm57857, Srsf9, Cox6a1, ENSMUSG00000107288, Pxn, Gcn1,
Rab35, 1110006O24Rik, Bicdl1, Taok3, Wsb2, Rfc5, ENSMUSG00000086075, Ksr2, Fbxw8, Med13l, Rbm19, Rpl6, Gm26205, Acad10, Brap, Atxn2, Cux2, Pptc7, Vps29, Rad9b, Ift81, Camkk2, Gm43684, Anapc5, Kdm2b,
A930024E05Rik, Orai1, ENSMUSG00000106555, AI480526, 4932422M17Rik, Cfap251, Mlxip, Gm15747, Gm42651, Denr, Ccdc62, Vps37b, ENSMUSG00000106261, Arl6ip4, Pitpnm2, Sbno1, ENSMUSG00000099144, Rilpl2, Rilpl1, Gm43034, Ddx55, Ccdc92, Zfp664, Scarb1, Bri3bp,
Aacs, Sfswap, ENSMUSG00000104873, Mmp17, Mrps17, Nipsnap2, Chchd2, Tpst1, Kctd7, Rabgef1, Sbds, Tyw1, Castor2, Gm15627, Eif4h, Limk1, Tmem270, Bud23, Dnajc30, Fzd9, Hip1, Rhbdd2, Styxl1, Mdh2, Lrwd1,
Alkbh4, Orai2, Cux1, Ache, Gm42456, Ufsp1, Ephb4, ENSMUSG00000106237, Epo, Spacdr, Ppp1r35, Cops6, Lamtor4, Zfp157, Fam20c, Dnaaf5, ENSMUSG00000086873, Sun1, Get4, Adap1, Psmg3, Gm26938, Elfn1, Mad1l1, Snx8,
Lfng, Gm43703, Iqce, Ap5z1, Mmd2, Rnf216, Zfp316, BC030343, Tecpr1, Gm43267, Nptx2, Tmem130, Zkscan5, Rnf6, Rasl11a, Gtf3a, Mtif3, Lnx2, Polr1d, Mtus2, Gm15721, Ubl3, Gm15409, ENSMUSG00000108207, Brca2,
Pds5b, Asb4, Pdk4, Sdhaf3, Gm26774, Asns, Rpa3, Umad1, Gm45062, Glcci1, Phf14, Tmem106b, Tmem168, Gpr85, Cav1, Capza2, St7, ENSMUSG00000098567, ENSMUSG00000098874, ENSMUSG00000098525, Cttnbp2, Cped1, Fam3c, Lrrc4, Rbm28,
Impdh1, Calu, Ahcyl2, Copg2, ENSMUSG00000085321, Plxna4, Akr1b10, Cyren, Wdr91, Cnot4, Nup205, Trim24, Ift56, Luc7l2, Hipk2, Slc37a3, Mkrn1, Gm10244, Ndufb2, Gm16272, Braf, Fam131b, Tcaf1, Pdia4, Zfp212,
Zfp783, Zfp777, Zfp467, Zfp862-ps, Repin1, Gm44965, Igf2bp3, Osbpl3, C530044C16Rik, Gm6559, Snx10, Hibadh, Tax1bp1, Gm43966, Tril, Gm16499, Scrn1, Fkbp14, Plekha8, Znrf2, 6430584L05Rik, Adcyap1r1, Lsm5, Herc3, Ccser1,
ENSMUSG00000097924, Thnsl2, Krcc1, Mir8112, Chmp3, ENSMUSG00000107406, Mrpl35, St3gal5, Tmem150a, Rnf181, Mat2a, Tcf7l1, Dnah6, Ctnna2, Pcgf1, ENSMUSG00000079511, Ccdc142, Mrpl53, ENSMUSG00000087578, Mogs, Rtkn, Mob1a, Dguok, Tex261, Paip2b,
Zfp638, Exoc6b, Spr, Sfxn5, Rab11fip5, Smyd5, Egr4, Snrpg, Mxd1, Aak1, 2610306M01Rik, Nfu1, Rab43, Copg1, Hmces, Gm26636, Abtb1, Plxna1, Aldh1l1, Hdac11, Xpc, Lsm3, ENSMUSG00000097462, Adamts9, Kbtbd8,
ENSMUSG00000085413, Tmf1, Uba3, Pdzrn3, Trnt1, Lmcd1, Srgap3, Gm44081, Brpf1, Gm43935, Rpusd3, Creld1, Emc3, Fancd2, Sec13, Slc6a1, Tsen2, Washc2, 9530062K07Rik, ENSMUSG00000042087, Zfp9, Ankrd26, Dcp1b, Lrtm2, Fbxl14,
Hdhd5, Bcl2l13, Bid, Phc1, Gm5112, P3h3, Mlf2, Zfp384, Nop2, Kcna6, Ndufa9, 9330179D12Rik, Ccnd2, Parp11, Prmt8, ENSMUSG00000056771, Ybx3, Gm17088, Lrp6, 2810454H06Rik, Ddx47, Hebp1, Fam234b, Wbp11, BC049715,
Strap, Dera, A830011K09Rik, Aebp2, Ldhb, Bcat1, Gm43909, Itpr2, Fgfr1op2, Ints13, Klhl42, Ergic2, 4732416N19Rik, Ipo8, 2610017A05Rik, ENSMUSG00000085355, Amn1, Resf1, Prkcg, Ndufa3, 9430041J12Rik, Gm15494, Brsk1, Rpl28, Shisa7,
Isoc2b, Isoc2a, Zfp628, Zfp865, Zfp580, Ccdc106, Gm15510, Rasl2-9, Zfp787, Gm45841, Gm36371, Zfp78, Zfp28, Gm22649, Zik1, Zscan18, ENSMUSG00000109594, Zfp329, Zfp110, Zfp128, Rps5, Rnf225, Chmp2a, Napa, Slc8a2,
Ccdc9, Bbc3, Sae1, Zc3h4, Ap2s1, Strn4, Fkrp, Dact3, 9330104G04Rik, Gng8, ENSMUSG00000108671, Pnma8b, Nova2, Mypop, ENSMUSG00000074355, Dmwd, Six5, Meiosin, Eml2, Vasp, Ercc2, Mark4, Trappc6a, Bloc1s3, Lncob1,
Nectin2, Zfp112, Arhgef1, Zfp574, Zfp526, Erf, Cic, 4732471J01Rik, Dmac2, Rab4b, Snrpa, Actmap, ENSMUSG00000084974, Numbl, Blvrb, Prx, ENSMUSG00000087371, Akt2, Zfp607b, Dyrk1b, Eid2b, Timm50, Rps16, ENSMUSG00000077711, Zfp36,
Gmfg, Mrps12, Sars2, Map4k1, Eif3k, Fam98c, ENSMUSG00000099098, Zfp790, Zfp14, Zfp82, Cox7a1, Clip3, Alkbh6, E130208F15Rik, Arhgap33, Proser3, Mir9769, Hspb6, Psenen, U2af1l4, Gm49396, Kmt2b, Mir3569, Rbm42, Gm17077,
Pdcd2l, Lsm14a, ENSMUSG00000108732, Cebpa, Gm45091, Lrp3, Nudt19, Dpy19l3, Zfp507, E130304I02Rik, Tshz3, Ccne1, 1600014C10Rik, Plekhf1, Zfp619, Vstm2b, A230077H06Rik, 2610021A01Rik, Zfp788, Etfb, Etfbl, Ctu1, ENSMUSG00000108783, Lrrc4b, Myh14,
Atf5, ENSMUSG00000074141, Nup62, Med25, ENSMUSG00000109111, Gm15545, Prmt1, Rras, Nosip, Prrg2, Rcn3, Gm45669, Rpl13a, Lin7b, Dhdh, Bcat2, ENSMUSG00000003271, ENSMUSG00000109602, Lmtk3, Kdelr1, Tmem143, Syngr4, Nomo1, Saal1, Uevld,
Nipa2, ENSMUSG00000087178, Chrna7, Gm27252, Tjp1, Tm2d3, Selenos, Gm45081, Chaserr, Slco3a1, Sv2b, Aen, Mfge8, Mir9-3hg, LOC118567517, Ap3s2, ENSMUSG00000097699, Gm45203, Cib1, Gdpgp1, Ngrn, Prc1, Hddc3, Crtc3, Wdr73,
Cpeb1, ENSMUSG00000109401, Ap3b2, Ramac, 3110040N11Rik, Gm45845, Gm45016, Btbd1, Hdgfl3, Efl1, Saxo2, Gm44723, Abhd17c, ENSMUSG00000097016, Arnt2, Fzd4, Tmem126a, Gm44907, Tmem126b, Ccdc90b, Ankrd42, Gm37008, Gm45200, ENSMUSG00000054061, Rsf1,
Aamdc, Clns1a, Rsf1os2, Pak1, Acer3, Thap12, ENSMUSG00000086477, Rps3, Snord15a, ENSMUSG00000097974, Lipt2, Pgm2l1, Gm34821, Fam168a, Relt, Arhgef17, P2ry2, Atg16l2, Arap1, ENSMUSG00000110239, ENSMUSG00000110195, Inppl1, Anapc15, Pgap2, Nup98,
Rhog, Rrm1, Arfip2, ENSMUSG00000089847, Gm45799, Rrp8, Ilk, Taf10, Eif3f, Dennd2b, Akip1, Dennd5a, Zfp143, ENSMUSG00000073867, Ctr9, Eif4g2, Galnt18, Mical2, Tead1, Bmal1, Spon1, Copb1, 1110004F10Rik, ENSMUSG00000087621, Snord14a,
Rps13, Gm44777, Pik3c2a, ENSMUSG00000108461, Smg1, 4930583K01Rik, Gprc5b, Acsm5, Lyrm1, Dcun1d3, ENSMUSG00000053081, Usp31, Cog7, Gm44987, Prkcb, Katnip, Gtf3c1, Xpo6, Sbk1, Nfatc2ip, Gm45141, Cln3, Coro1a, Ypel3, ENSMUSG00000055323,
Tbx6, Taok2, Kctd13, Cdipt, Cdiptos, Pagr1a, Pagr1b, Prrt2, Kif22, Zfp771, Zfp688, Zfp689, B130055M24Rik, Bcl7c, Mir762, Orai3, Setd1a, Zfp646, Kat8, Inpp5f, Gm43580, Ate1, Pstk, Oat, Fam53b,
Eef1akmt2, Uros, Bccip, Dock1, Ppp2r2d, Mapk1ip1, Jakmip3, Caly, Mir210, Drd4, Tmem80, Gatd1, Tspan4, Polr2l, Chid1, Ap2a2, Tollip, Brsk2, Dusp8, ENSMUSG00000109958, Ctsd, Tspan32os, Nadsyn1, Dhcr7, Ppfia1,
Fadd, Ccnd1, Pex11g, Mcoln1, Xab2, Pet100, Ctxn1, Timm44, ENSMUSG00000087876, Zfp958, Gm39128, ENSMUSG00000085573, Cars2, Gm45592, ENSMUSG00000092656, Lamp1, Slc9d1, Dcun1d2, ENSMUSG00000107742, Tfdp1, Cdc16, Coprs, Fbxo25, Arhgef10, Angpt2,
Vps36, Slc25a15, 1810012K16Rik, Smim19, Slc20a2, Ap3m2, ENSMUSG00000054822, ENSMUSG00000103925, Gins4, Tacc1, Fgfr1, Nsd3, Pomk, Rnf170, Hook3, Gm45692, Thap1, Zfp703, Erlin2, Adgra2, Adrb3, ENSMUSG00000109674, Eif4ebp1, Unc5d, Rnf122,
Wrn, Purg, Ubxn8, Eri1, 5430403N17Rik, Dlc1, Slc7a2, Mtus1, Mtnr1a, Cyp4v3, Snx25, Gm15634, Acsl1, Cenpu, Casp3, Primpol, Irf2, Gm16675, Ing2, ENSMUSG00000074357, Cdkn2aip, Wwc2, Dctd, ENSMUSG00000110246, Wdr17,
Hpgd, Fbxo8, Cep44, Nek1, Msmo1, Tmem192, Gm45242, Tma16, Psd3, Gm10033, Zfp869, Zfp963, Pbx4, Sugp1, Mau2, Slc25a42, ENSMUSG00000087408, Upf1, Crtc1, Rex1bd, Uba52, Kxd1, Fkbp8, Isyna1, Ssbp4,
Gm45546, Ccdc124, Use1, Ocel1, Dda1, Rab8a, Gm16091, Calr3, 1700030K09Rik, Tmem38a, Smim7, Large1, Rasd2, Otud4, Anapc10, Abce1, Gypa, Smarca5, Inpp4b, Scoc, Ddx39a, Mir1668, Asf1b, Gm10644, Prkaca,
Dcaf15, Brme1, Cc2d1a, Gm26887, Gm37352, Zswim4, Mri1, Yju2b, Cacna1a, Gm50464, Rnaseh2a, Prdx2, Thsd8, ENSMUSG00000118643, Hook2, Tnpo2, Dhps, Dnaja2, Lonp2, Siah1a, ENSMUSG00000074178, Heatr3, ENSMUSG00000055968, Mir7071, Tent4b,
Brd7, Sall1, Chd9, Rbl2, Nudt21, Ogfod1, Bbs2, Mt2, Gm45774, Nup93, Nlrc5, ENSMUSG00000097194, Psme3ip1, Rspry1, Polr2c, Katnb1, Kifc3, Setd6, Cklf, Cmtm3, Dync1li2, ENSMUSG00000110630, Nae1, Ca7, Cbfb,
B3gnt9, E2f4, Agrp, Gm5914, Pard6a, Acd, Gfod2, Nutf2, ENSMUSG00000110586, Edc4, Dus2, Ddx28, Smpd3, Sntb2, Pdf, Terf2, Mir7075, Cyb5b, Nfat5, Psmd7, ENSMUSG00000109868, Zfp612, Vac14, Ddx19a, Exosc6,
Pdpr, ENSMUSG00000084808, Rfwd3, Wdr59, Znrf1, Bcar1, Tmem170, Tmem231, Kars1, Terf2ip, Mon1b, 1700030J22Rik, Gcsh, Gan, Cmip, Mphosph6, ENSMUSG00000074065, Cdh13, Mlycd, Mbtps1, Dnaaf1, Hsdl1, 1700016A09Rik, Mir7687, Gins2,
ENSMUSG00000097773, ENSMUSG00000097702, Cox4i1, Emc8, Gm27021, Irf8, Fbxo31, Zfpm1, Mvd, Trappc2l, Galns, Spg7, Chmp1a, Spata33, Cdk10, Spata2l, Ccsap, Nup133, Gm45890, Abcb10, Galnt2, Cog2, Trim67, Disc1, Sipa1l2,
Ntpcr, Pcnx2, A730098A19Rik, Slc35f3, Coa6, Zfp1006, Tmem123, Cfap300, Trpc6, Mre11a, Ankrd49, Vstm5, Bkgd, Taf1d, Chordc1, Zfp426, Pin1, Olfm2, Mrpl4, Icam5, Mir1900, Gm47079, Tyk2, Pde4a, ENSMUSG00000097439,
Keap1, Atg4d, Kri1, ENSMUSG00000110915, Qtrt1, Gm16853, Smarca4, Ldlr, ENSMUSG00000097155, Kank2, Zfp653, Gm16845, Gm49318, Pigyl, Anln, Bbs9, Dpy19l1, Eepd1, B3gat1, Acad8, Thyn1, Jam3, Igsf9b, Zbtb44, ENSMUSG00000111673,
Aplp2, Kirrel3, St3gal4, 4930581F22Rik, Rpusd4, Sir2l1, Cdon, Ddx25, Pus3, Chek1, Pknox2, Siae, Spa17, Tbrg1, AW551984, Gramd1b, Ubash3b, ENSMUSG00000111462, Tlcd5, Rnf26, Gm26737, Gm49380, Nlrx1, Hinfp, C2cd2l,
Dpagt1, Hyou1, ENSMUSG00000111088, Slc37a4, Cenatac, Ube4a, Pafah1b2, Sik3, Zpr1, Zw10, ENSMUSG00000105991, Pts, Gm47077, Sdhd, Timm8b, Alg9, Sik2, Arhgap20, Rdx, Poglut3, Npat, Atm, Gldn, Psma4, AY074887,
Ube2q2, Nrg4, Tmem266, Etfa, Rcn2, Pstpip1, Sin3a, Man2c1, Man2c1os, Neil1, Prmt2ip, Scamp5, Fam219b, ENSMUSG00000097445, Stoml1, Loxl1, 4930461G14Rik, Insyn1, Cd276, Nptn, Hexa, Myo9a, Senp8, Coro2b, Pias1,
Map2k5, 2300009A05Rik, Gm16759, Smad6, Dis3l, Dennd4a, Parp16, Pdcd7, Kbtbd13, Mtfmt, Usp3, Lactb, Vps13c, Anxa2, Gtf2a2, Myo1e, Rnf111, Sltm, Adam10, Zfp280d, Gm27253, Pigb, Pigbos1, Rsl24d1, Gm16551,
Gm20649, Myo5a, Gnb5, ENSMUSG00000111348, Tmod2, Lysmd2, Scg3, Lrrc1, ENSMUSG00000099094, Elovl5, ENSMUSG00000065037, Gsta4, Slc17a5, Myo6, Irak1bp1, Gm29054, Lca5, Ttk, Ibtk, ENSMUSG00000103715, Tpbg, Dop1a, Rwdd2a, Pgm3, Me1,
A330041J22Rik, Snap91, Cyb5r4, Cep162, Snx14, Dipk2a, Chst2, Gm37805, Pls1, Tfdp2, Atp1b3, Rasa2, Zbtb38, Pxylp1, Spsb4, Pik3cb, Cep70, Gm38327, Ephb1, Tmem108, Atp2c1, Pik3r4, Wdr82, Twf2, Alas1,
Gm33564, Dusp7, Acy1, Abhd14b, Abhd14a, Gpr62, Parp3, Rrp9, Dcaf1, Rbm15b, Mapkapk3, Hemk1, Cacna2d2, Tmem115, Nprl2, Cyb561d2, ENSMUSG00000102300, Slc38a3, Rbm5, Ip6k1, 4930535L15Rik, Gmppb, Bsn, Gm37247, Gm37230,
Rhoa, Tcta, Usp19, Qrich1, Ndufaf3, ENSMUSG00000103103, Dalrd3, Wdr6, Arih2, Gm37714, ENSMUSG00000103785, Celsr3, Pfkfb4, Gm38004, Shisa5, ENSMUSG00000025646, Ccdc51, Tma7, Plxnb1, Smarcc1, Cspg5, Scap, Setd2, Nradd, Ccdc12,
Lrrfip2, ENSMUSG00000089718, Clasp2, Cnot10, Cmtm6, Gpd1l, Osbpl10, Cmc1, Gm17399, Golga4, Ctdspl, Gm2415, Gm16295, Acvr2b, Exog, 4930516B21Rik, Wdr48, Gm2449, Csrnp1, ENSMUSG00000111639, Slc25a38, Rpsa, Myrip, Ctnnb1, Ulk4,
ENSMUSG00000110863, Trak1, Vipr1, Lyzl4, Ccdc13, Pomgnt2, ENSMUSG00000111873, Tcaim, Lztfl1, Ccdc22, Gm36995, Otud5, Slc35a2, Hdac6, Wdr13, Rbm3, Rbm3os, Porcn, Bcor, Atp6ap2, 1810030O07Rik, 5730405O15Rik, Usp9x, Syn1, Steep1,
C1galt1c1, Aifm1, Zfp280c, Gpc4, Phf6, Rbmx, Fmr1, ENSMUSG00000098736, Mamld1, Hmgb3, Vma21, Pnck, Idh3g, Ssr4, Hcfc1, Mecp2, Rpl10, Atp6ap1, F8, Fundc2, Arx, Spin4, Ophn1, Pja1, Pdzd11,
Kif4, Foxo4, Uprt, Magt1, Hmgn5, Nap1l3, Cldn34c1, Trmt2b, Gprasp1, Armcx5, Bhlhb9, Slc25a53, Tbc1d8b, Phf8, Huwe1, Rragb, Rbbp7, Ap1s2, Zrsr2, Uty, Cops5, ENSMUSG00000095853, Eya1, Stau2, Gdap1,
Paqr8, 6720483E21Rik, Tram2, Gm28287, Ogfrl1, Fam135a, Gm37580, Col19a1, Prim2, 1700001G17Rik, Amer3, ENSMUSG00000045815, Plekhb2, Gm38049, Kansl3, Cnnm4, Actr1b, Gm16152, Il1r1, Slc67a2, ENSMUSG00000103106, ENSMUSG00000041878, Stat1, Nab1, Hibch,
Stk17b, Sgo2a, Gm20257, Stradb, Trak2, Wdr12, Nrp2, Ino80d, Ino80dos, ENSMUSG00000087561, Adam23, Idh1, Pikfyve, Tns1, Ttll4, Cryba2, Dnajb2, Ptprn, Speg, Mff, ENSMUSG00000097564, Sphkap, Slc16a14, A630001G21Rik, Cab39,
Itm2c, Spata3, Pde6d, Cops7b, Dnajb3, Ilkap, Hes6, Pask, Ppp1r7, D2hgdh, Gm53038, Relch, Pign, Inhbb, Steap3, Ccdc93, Cxcr4, Rassf5, Slc60a1, Lemd1, Blacat1, Dstyk, Lrrn2, Plekha6, Etnk2,
Sox13, Tmem183a, Inava, Gpr25, Camsap2, ENSMUSG00000102277, Aspm, B3galt2, Gm37749, Nmnat2, Npl, Rgs8, Rnasel, C230024C17Rik, A830008E24Rik, Stx6, Qsox1, Axdnd1, Fam20b, Gm7430, Rc3h1, Gm22357, Kifap3, Atp1b1, Gm37184,
Pogk, Gm16701, ENSMUSG00000102909, Rxrg, Uhmk1, 4930500M09Rik, Dusp12, Gm26620, ENSMUSG00000099119, Cfap126, Tomm40l, Ncstn, Copa, Pigm, ENSMUSG00000104351, Cfap45, Aim2, Cadm3, Fmn2, Rgs7, Adss2, Drc8, Smyd3, Cdc42bpa, Stum,
Pycr2, ENSMUSG00000102276, Aida, Brox, Taf1a, Nenf, Traf5, Gm26879, Gm37055, 4930503O07Rik, Gm37027, Ppp1r14c, Sash1, ENSMUSG00000112146, Gm25682, Rab32, B230208H11Rik, ENSMUSG00000019865, Vta1, Pex7, Map3k5, Map7, Sgk1, Vnn3, L3mbtl3,
Mtcl3, ENSMUSG00000056316, Hint3, Tpd52l1, Fyn, Slc16a10, Cdc40, Crybg1, Hace1, Sim1, Slc35f1, Cep85l, Gm47641, Asf1a, Mcm9, Fam184a, Fabp7, Sh3rf3, ENSMUSG00000055958, ENSMUSG00000091184, Slc29a3, D830039M14Rik, Gm47594, Macroh2a2, Dna2,
Dnajc12, Gm31763, Rtkn2, Gm33130, Cdk1, Ccdc6, Bicc1, Ddt, Chchd10, Mcm3ap, Ybey, Pcbp3, Ube2g2, Pwp2, ENSMUSG00000112641, Tpgs1, Plppr3, Kiss1r, R3hdm4, Wdr18, Ap3d1, Oaz1, Lingo3, Slc39a3, Dapk3,
ENSMUSG00000053603, ENSMUSG00000085779, Matk, Dohh, Mir1191b, Tle6, BC024063, AU041133, Appl2, 1500009L16Rik, Ric8b, Abtb3, ENSMUSG00000112326, Rtcb, 1700113H08Rik, Igf1, Washc3, Slc17a8, Cfap54, Gm32468, Mir7688, Ndufa12, Mrpl42, Gm47708, Kitl,
Nav3, ENSMUSG00000088553, Kcnc2, Atxn7l3b, ENSMUSG00000097185, Trhde, ENSMUSG00000084865, Cnot2, Gm31593, Cct2, Frs2, Cpm, Slc35e3, Saxo6, Llph, Lemd3, ENSMUSG00000111926, D930020B18Rik, Ctdsp2, Stat6, Stat2, Cs, Nabp2, Rnf41, Rab5b,
Gdf11, Rnf185, 8430429K09Rik, Smtn, Osbp2, Castor1, Zmat5, Uqcr10, Cabp7, Camk2b, H2az2, Ccm2, Gm24000, Vwc2, Egfr, Fbxo48, Eldr, Gm12037, Gm12043, Fancl, Pnpt1, Eml6, Chac2, Stc2, Ranbp17,
Spdl1, Gabrb2, Pttg1, Ublcp1, Fndc9, Med7, Rasgef1c, Sqstm1, Zfp454, Nhp2, Sar1b, Shroom1, Gm74490, Gm12212, Pdlim4, Lyrm7, Anxa6, Atox1, Glra1, Gemin5, Or2t46, Mrpl55, 2610507I01Rik, Pld6, 4930412M03Rik,
Flii, Kcnj12, Aldh3a2, Prpsap2, Adora2b, Pigl, Cenpv, Zfp287, Cox10, ENSMUSG00000087497, Shisa6, Pfas, Ctc1, Snord118, Gucy2e, Dnah2, Fxr2, Mpdu1, Mir1934, Fgf11, Kctd11, Mir6924, Slc16a11, Gm21988, Rnasek,
Pimreg, Slc13a5, ENSMUSG00000086951, Smtnl2, Ube2g1, Ncbp3, Haspin, Hic1, Ovca2, Dph1, Vps53, Glod4, Mrm3, Gosr1, Blmh, Trp53i13, Taok1, Myo18a, Eral1, Traf4, Slc46a1, Poldip2, Vma12, Ccnq, Lyrm9,
Crlf3, Rhbdl3, Myo1d, Gm38577, Rffl, ENSMUSG00000064856, Vmp1, Ptrh2, ENSMUSG00000096205, ENSMUSG00000098925, ENSMUSG00000105115, Mks1, Dgke, Nog, ENSMUSG00000085798, Luc7l3, Cacna1g, ENSMUSG00000089404, H1f9, Samd14, Snf8, Snx11, Cbx1, Copz2, Mir152,
Pnpo, Mllt6, Cisd3, Cacnb1, Gm11629, Erbb2, Rapgefl1, Krt10, Hap1, Odad4, Dnajc7, Nkiras2, Stat5b, Psmc3ip, Ramp2, Hdac5, Mir8101, Rundc3a, Gjc1, Map3k14, ENSMUSG00000078635, Arf2, Marchf10, Ftsj3, Psmc5,
Tex2, Smurf2, ENSMUSG00000099125, Psmd12, Gm11656, Wipi1, Prkar1a, Abca8a, ENSMUSG00000085324, ENSMUSG00000078251, Slc39a11, 4932435O22Rik, Ttyh2, Nherf1, Ush1g, Otop2, Mrpl58, Kctd2, Atp5pd, Jpt1, Slc25a19, Tsen54, Mrpl38, Sphk1, Cygb,
Prcd, Snhg16, Snord1c, Mfsd11, Septin9, Gm11733, Birc5, Cep295nl, Mir1932, Baiap2, Gm11767, Faap100, Nploc4, Slc25a10, ENSMUSG00000086929, Sirt7, Mir6936, Pycr1, Csnk1d, Cybc1, Rab40b, Efr3b, Sf3b6, Ubxn2a, Ldah,
Hs1bp3, Gm48076, Wdr35, Kcns3, Cyria, E2f6, Rock2, Kcnf1, Hpcal1, Gm49330, Iah1, Id2, Rnf144a, Mir6538, Cmpk2, Rnaseh1, Eipr1, ENSMUSG00000113544, Gm20208, Slc26a4, Gm9368, Ahr, Gm48236, Etv1, Stxbp6,
Scfd1, Snx6, Cfl2, ENSMUSG00000113209, Nfkbia, Brms1l, Gm47645, Gemin2, Trappc6b, Pnn, ENSMUSG00000084660, Dnaaf2, Pole2, Gm47545, ENSMUSG00000114005, Daam1, Trmt5, Slc38a6, Tmem229b, Plekhh1, Zfp36l1, Gm30025, Galnt16, ENSMUSG00000097801, Smoc1,
S2bpcox16, Synj2bp, Gm17191, ENSMUSG00000091947, Map3k9, ENSMUSG00000113303, Pcnx1, Riox1, Gm26571, Acot3, Gm40474, Abcd4, Fcf1, Arel1, Fos, Jdp2, Gm47863, Vash1, Angel1, Sptlc2, Gm40538, Ston2, Gm47196, Nrde2, D430019H16Rik,
Ccnk, Eml1, Evl, Gm19605, Mok, 4921507G05Rik, Gm48405, Gm266, Gm48248, Aspg, Inf2, ENSMUSG00000113830, Btbd6, Tex22, Mta1, Rapgef5, ENSMUSG00000021908, Pfkp, Wdr37, Gm48374, Chrm3, Actn2, Gm30239, Gng4, Hecw1,
Inhba, Sfrp4, H2ac15, H2bc15, ENSMUSG00000105580, H1f5, H2bc12, H2ac12, ENSMUSG00000104608, ENSMUSG00000104750, H2ac4, ENSMUSG00000106203, H3c2, H4c2, ENSMUSG00000075029, H1f1, Scgn, D130043K22Rik, Dcdc2a, Nrsn1, Uqcrfs1, Gmds, ENSMUSG00000113965, Serpinb1a, 1110046J04Rik,
ENSMUSG00000113883, Slc22a23, Gm47157, Nrn1, ENSMUSG00000114638, Gm47530, Gm47061, Tfap2a, Edn1, Cd83, 5033430I15Rik, Atxn1, Gm34991, A330033J07Rik, Zfp169, ENSMUSG00000053181, Gm37238, Fgd3, Ippk, ENSMUSG00000025867, Thoc3, Gprin1, Uimc1, Mxd3, Grk6,
B4galt7, Txndc15, Macroh2a1, Neurog1, Cxcl14, Spock1, Klhl3, Gkap1, Gm34354, Tut7, ENSMUSG00000114354, Gm48488, ENSMUSG00000080666, Slc71a2, Uqcrb, Ramacl, Zfp429, ENSMUSG00000113790, Gm15912, Exoc3, ENSMUSG00000112964, Erap1, Cast, Arb2a, Nr2f1,
Adgrv1, Polr3g, Mblac2, Mir9-2, ENSMUSG00000102969, Tmem161b, A230107N01Rik, ENSMUSG00000089940, Tmem167, Xrcc4, Rps23, Gm29540, Rasgrf2, Serinc5, Mtx3, Cmya5, Tbca, Aggf1, Gcnt4, Plp2rt, Rps18-ps4, Btf3, Gm9828, Serf1, ENSMUSG00000097022,
Smn1, Gtf2h2, ENSMUSG00000114846, Erbin, Nln, Ankrd55, Plpp1, Hspb3, Arl15, Isl1, Paip1, Abhd6, Fhit, ENSMUSG00000089785, Gm5087, Synpr, Oxsm, Ngly1, Gm48163, Rpl15, Nkiras1, Gm48781, Gm21738, Gng2, Kcnk5,
ENSMUSG00000099966, Usp54, Ndst2, ENSMUSG00000089887, Gm26660, Zmiz1, Mir7672, Appl1, Erc2, Cacna2d3, Selenok, Dcp1a, Stimate, Nt5dc2, Arhgap22, Gm49024, Gm49032, Dydc1, Samd4, ENSMUSG00000115100, Gch1, Gm49303, Gm49076, Hnrnpc, Supt16,
ENSMUSG00000097533, Mrpl52, Haus4, Psmb5, Slc7a8, Thtpa, Cpne6, Mdp1, Cpap, Zmym5, Gjb2, Xpo4, Fgf9, Shisa2, Mipep, Mipepos, Dleu7, Gucy1b2, Xkr6, ENSMUSG00000087652, Msra, Kif13b, Elp3, Esco2, Ephx2,
Adra1a, Ebf2, ENSMUSG00000093744, Egr3, Sorbs3, Bmp1, Fhip2b, Xpo7, Gfra2, Med4, Sucla2, Esd, Lrrc63, Lcp1, 4930431P22Rik, Vwa8, Mtrf1, Mir759, Gm9748, Diaph3, Bora, Mzt1, ENSMUSG00000115366, Gm41231, ENSMUSG00000115821,
Fbxl3, Slain1, ENSMUSG00000093192, Rbm26, 9330188P03Rik, Spry2, Slitrk1, Dzip1, Dnajc3, Farp1, Zic5, Nup155, Brix1, Rad1, Cdh10, Gm49685, Otulin, Ctnnd2, Ankrd33b, Gm49300, Sema5a, Snhg18, Sdc2, Mtdh, Rgs22,
Gm34150, Ankrd46, Gm34529, Gm49397, Cthrc1, Zfpm2, Angpt1, Csmd3, Trps1, Utp23, Aard, Dscc1, Deptor, Gm9920, Sntb1, Tbc1d31, Atad2, Pvt1, ENSMUSG00000098998, Kcnq3, Gm27242, Phf20l1, 1700012I11Rik, Gm49409, Peg13,
Ptk2, Gm49066, Adgrb1, Pycr3, Mapk15, Cyc1, Scrt1, Catsperq, Tonsl, Zftraf1, Kifc2, Ppp1r16a, Gm49540, 1700109K24Rik, Gm22107, Cacng2, ENSMUSG00000092375, Cdc42ep1, Sh3bp1, Gm49510, H1f0, Gm49544, Kcnj4, Cacna1i, Gm17597,
Snu13, Cenpm, Smim45, Pacsin2, Mcat, Sult4a1, Pnpla3, Mir6392, Rtl6, Mir1249, Wnt7b, Cerk, ENSMUSG00000086424, Tafa5, Panx2, Plxnb2, Lmf2, Mapk8ip2, ENSMUSG00000118456, Rabl2, Kif21a, Gxylt1, Slc48a1, Senp1, ENSMUSG00000097150,
Arf3, Ddn, ENSMUSG00000097414, Prkag1, Gm49442, Tuba1a, Gm49450, Troap, Gm34284, Fmnl3, ENSMUSG00000116311, Atf1, 1110013H19Rik, Slc4a8, Fignl2, Pfdn5, Tarbp2, Npff, Zfp174, Rogdi, Tvp23a, Dexi, Bmerb1, Ifitm7, Ccdc116,
Ydjc, Hic2, Gm49573, Klhl22, Ess2, 2510002D24Rik, Gm28539, B3gnt5, Eif4g1, Thpo, Ehhadh, Senp2, Dgkg, Sst, Lpp, Trp63, P3h2, Gmnc, 4632428C04Rik, Lsg1, Osbpl11, Hacd2, ENSMUSG00000116840, Ndufb4, ENSMUSG00000097576,
Igsf11, Gap43, Sidt1, Cfap44, Nit2, ENSMUSG00000097876, Dcbld2, ENSMUSG00000086827, ENSMUSG00000089685, Nsun3, 4930453N24Rik, Zfp654, Cggbp1, Vgll3, Robo2, Gm15554, Gm49590, Btg3, Adamts1, Ltn1, Rwdd2b, Bach1, Urb1, Olig1, Ifnar1,
Runx1, Setd4, Gm37259, 1600002D24Rik, B230307C23Rik, ENSMUSG00000097874, ENSMUSG00000023795, 4930548J01Rik, Tmem242, Rsph3b, Gm49719, Fndc1, Prr18, Phf10, Prdm9, Lix1, Zfp160, Zfp52, Zfp945, 6330415G19Rik, Pkmyt1, Rnps1, D330041H03Rik, Rab26, ENSMUSG00000117423,
Syngr3, Spsb3, Nubp2, Decr2, Zbtb9, Gm50253, Lemd2, Grm4, Pacsin1, Gm49801, Gm49874, Cpne5, Ppil1, Gm50068, Cmtr1, Abcg1, Sik1, Adamts10, Pfdn6, Wdr46, B3galt4, Rps18, Vps52, H2-K1, ENSMUSG00000092383,
Tsbp1, ENSMUSG00000082103, C2, Sapcd1, Csnk2b, Gpank1, ENSMUSG00000093921, Ppp1r18, ENSMUSG00000087443, Atat1, Trim26, ENSMUSG00000106106, Slc25a27, Cyp39a1, Rcan2, Enpp5, Enpp4, Spats1, F630040K05Rik, Dnph1, Srf, Ppp2r5d, Rpl7l1, Mrps10, Foxp4,
Efhb, St6gal2, Chaf1a, Tnfaip8l1, Dpp9, Catsperd, Nrtn, Crb3, Tnfsf9, Gm11110, Fbxl17, Man2a1, Gm49871, Washc1, Epb41l3, Dlgap1, Myl12b, Lpin2, Ndc80, Mettl4-ps1, Alk, Lclat1, Crim1, ENSMUSG00000117648, Prkd3,
Rmdn2, Gm37555, Galm, Slc8a1, Eml4, ENSMUSG00000117393, Dync2li1, Gm49969, Ppm1b, 1110020A21Rik, Atp6v1e2, Kcnk12, Ppp1r21, Mettl4, 2700099C18Rik, Cul2, Mtpap, Mkx, ENSMUSG00000117356, Gm18763, Gm50079, Abhd3, 4930563E18Rik, Rbbp8, Gm50069,
Mir1901, Ttc39c, ENSMUSG00000117536, Zfp521, B4galt6, Zscan30, Zfp35, Galnt1, Celf4, Rit2, Gpr17, Camk4, ENSMUSG00000097710, Epb41l4a, Spata24, Gm50318, Psd2, Cystm1, Pcdhac1, Gm38182, Gnpda1, Ndfip1, Gm15334, Tcerg1, Ppp2r2b,
Dpysl3, Eif3j2, ENSMUSG00000093208, A930012L18Rik, Ythdc2, ENSMUSG00000118074, Ccdc112, ENSMUSG00000086600, Snx2, Gramd2b, Marchf3, Megf10, Fbn2, Isoc1, Slc26a2, ENSMUSG00000093026, Mir378a, Mir145a, Gm50368, ENSMUSG00000117992, Tubb6, Psmg2, Cep76, Cep192, 4930549G23Rik,
4930503L19Rik, Stard6, ENSMUSG00000117984, Smad4, Mapk4, Gm9925, Gm23301, Gm20544, Pard6g, Nfatc1, Atp9b, 4930445N18Rik, Gm50413, Cndp2, Gm50386, Tbc1d10c, Ppp1ca, Gm50251, Ankrd13d, Rbm4, Ctsf, Mrpl11, Npas4, Brms1, Tmem151a,
Rab1b, Sf3b2, Gm50203, 4930481A15Rik, Fosl1, Fibp, Ap5b1, Rela, Map3k11, Pcnx3, Znrd2, Gm50387, Ltbp3, ENSMUSG00000098986, Tigd3, Atg2a, Men1, Nrxn2, Cox8a, Naa40, Mark2, Zfta, Mir6991, Rtn3, Chrm1,
9830166K06Rik, Tmem223, Snora57, 1810009A15Rik, Mir5136, Gm49416, Gm50321, Rab3il1, Tmem216, Vwce, Pcsk5, Ostf1, Nmrk1, D030056L22Rik, Rorb, Ptar1, Rfx3, Ak3, Brd10, Gm50373, Ranbp6, Asah2, Papss2, Rnls, Lipa,
Hectd2, ENSMUSG00000087579, Ffar4, Lgi1, Zfp518a, Mir8092, Lcor, Slit1, Arhgap19, Golga7b, Cnnm1, Gm47936, Got1, Mir5114, Hif1an, Fbxw4, Hps6, 4833438C02Rik, Slc68a1, Actr1a, Neurl1a, Slk, ENSMUSG00000092966, Itprip, Gfra1,
Pdzd8, Rab11fip2, ENSMUSG00000091378, Prpf18, Proser2, Celf2, Rbm17, Rsu1, Gm13270, Nebl, Gm13330, 4921504E06Rik, Gm13377, Gpr158, Yme1l1, Mastl, Gm38287, Lrrc26, Grin1os, Sapcd2, Entpd2, Paxx, C8g, Fbxw5, Dnlz,
Notch1, Surf6, Surf2, Surf1, Brd3, Olfm1, Slc27a4, Sh3glb2, Ncs1, Fibcd1, Gm37169, Eeig1, St6galnac6, Fpgs, 6330409D20Rik, Snora65, Angptl2, ENSMUSG00000081421, Mrrf, Rbm18, ENSMUSG00000081496, Pdcl, Psmb7, Rpl35, Lrp1b,
ENSMUSG00000098566, Epc2, Rif1, Gm13522, Nr4a2, Acvr1, Upp2, Tbr1, ENSMUSG00000085029, Kcnh7, Fign, Scn2a, Stk39, Ppig, Tlk1, Slc25a12, Wipf1, Lnpk, ENSMUSG00000087205, Agps, Ift70b, Fkbp7, Gm14463, Dnajc10, Celf1,
Arhgap1, Harbi1, Atg13, Mdk, Phf21a, Lrrc4c, Gm10800, Gm13872, Rcn1, Elp4, Immp1l, Ccdc34, Katnbl1, Aqr, Cdin1, Gm13977, Pak6, Ccdc9b, Rpusd2, Itpka, Mapkbp1, Tmem87a, Ganc, Stard9, Cdan1
